Disease: neurodevelopmental disorder with short stature, prominent forehead, and feeding difficulties
Species: Homo sapiens
Database: GenCC gene-disease validity submissions
Identifier: MONDO:0859295

Genes (1):
- DPH5 (diphthamide biosynthesis 5): limited (autosomal recessive, Ambry Genetics); limited (autosomal recessive, ClinGen) PMID:23468660 PMID:35482014; strong (autosomal recessive, Labcorp Genetics (formerly Invitae)) PMID:35482014; moderate (autosomal recessive, G2P) PMID:35482014; 1 more
